ABarappppa
Caenorhabditis elegans, WormBase anatomy annotations

embryonic cell

Identifier: WBbt:0006687
Parent terms: is a embryonic cell

Genes expressed here (8):
- egl-18 (Putative transcription factor egl-18): WBPaper00004833
- elt-6 (Transcription factor elt-6): WBPaper00040986; WBPaper00004833
- hcp-3 (Histone H3-like centromeric protein hcp-3): uncertain, WBPaper00005281
- myrf-2 (Myelin regulatory factor homolog 2, N-terminal): WBPaper00040986
- nhr-2 (Nuclear hormone receptor family member nhr-2): uncertain, WBPaper00002779
- F21D5.9 (C2H2-type domain-containing protein): WBPaper00040986 | enriched, WBPaper00061340
- ceh-21 (Homeobox protein ceh-21): WBPaper00040986
- ceh-41 (Homeobox domain-containing protein): WBPaper00040986

Genes expressed here: enriched, WBPaper00061340 (297):
Y69A2AR.28, ani-1, cnt-2, C01A2.1, sdz-5, efhd-1, fbxb-76, Y119D3B.12, Y58A7A.5, tcl-2, fbxb-88, zip-4, swsn-9, hst-2, R04A9.9, pcaf-1, F39F10.4, T27F6.10, fbxb-15, rol-8, F22E5.20, T04H1.5, tyms-1, gcna-1, hlh-16,
pie-1, T22B7.4, mdf-2, F56A8.4, thk-1, mix-1, fbxb-75, Y51H7C.15, fbxb-45, igcm-4, trt-1, M01D1.12, T19B4.5, dpy-28, fbxc-18, his-24, cyb-1, R04A9.7, pak-2, T02G5.14, Y79H2A.3, B0205.8, sptf-1, Y71F9AL.7, chmp-7,
lipl-7, C08F1.6, asfl-1, clec-104, Y45G5AM.7, sas-5, Y15E3A.5, pcmd-1, smu-2, Y47G6A.13, kbp-2, aqp-6, T23C6.4, T05F1.2, gadr-3, fbxc-40, ZK1248.19, C24F3.2, Y27F2A.8, T28C6.10, F44B9.8, F25E5.16, nemp-1, Y47D3A.1, cks-1,
Y41D4B.17, Y71G12B.13, smc-3, F22F4.5, wrm-1, C03C10.2, K02B12.2, fbxb-35, fbxb-105, skpo-1, Y75B8A.18, smc-5, Y45G5AM.5, sto-1, fbxb-61, H24K24.2, Y102A5C.2, fbxb-72, spdl-1, ppfr-4, asp-4, knl-2, fbxb-37, F40G9.15, sas-1,
C56G2.15, adt-2, ugt-50, kvs-2, rif-1.1, fbxb-65, wrb-1, H20J04.6, F48E3.6, Y20F4.8, fbxb-100, ZK930.6, Y37E3.30, cya-1, top-3A, div-1, C48D1.1, dpy-31, cutl-20, F53H1.4, Y17G9B.11, F54D12.10, Y46H3C.5, D1007.8, Y53F4B.43,
prcc-1, flh-1, duxl-1, fbxa-103, ccep-135, ins-3, mdss-1, srlf-24, C06E1.1, F36H5.13, fbxc-51, F21D9.1, C43D7.8, fbxb-54, panl-3, T27A1.2, psf-2, arrd-1, Y92H12A.5, npr-27, Y106G6D.2, skr-21, F09G2.2, ced-11, C54G4.4,
gogo-1, fbxb-42, fbxb-60, K01A6.5, F22G12.3, tmed-13, him-10, cht-1, sdz-14, fbxb-115, Y119D3B.14, ubc-15, C50F4.6, mff-1, gcy-13, C16A3.2, T05A12.4, Y71F9AL.6, her-1, Y82E9BR.1, M106.2, syx-17, rsa-2, citk-2, ztf-14,
T28B8.1, ctf-4, cutl-29, ngn-1, T10E9.2, atz-1, C26E6.12, 2L52.1, cpsf-2, csa-1, Y111B2A.21, cec-8, E01G4.5, fbxb-8, Y82E9BR.17, F13H8.8, flh-3, F11C1.1, gfi-3, fbxb-102, Y34B4A.2, lelo-3, C24H12.2, T06A10.107, cdk-1,
C05A9.2, M163.8, T24C4.2, fbxb-7, nstp-1, brd-1, pygo-1, F40G9.6, hil-3, fbxb-66, tbb-4, fbxb-41, Y38A10A.7, R05H5.7, C40A11.2, F43C11.6, bub-3, F23C8.14, ins-2, cfz-2, mcm-7, F29G9.1, hcp-6, T24B8.3, fbxb-50,
fbxc-25, F34D6.1, rga-4, C03D6.9, edc-4, C39B5.2, sqv-5, gos-28, rsa-1, rnr-2, F15A4.2, top-2, F22D3.5, met-1, pup-2, lron-11, orc-3, sft-1, C35D6.3, M03B6.4, hil-2, mat-3, C46C11.4, xpc-1, Y51H4A.1,
fbxa-184, Y17G9B.2, bmk-1, nssp-1, hrpa-1, M02B7.7, T25E12.6, T04F8.8, tag-18, T16A1.10, crim-1, his-32, mfsd-13.1, aspm-1, T10E9.1, clec-266, T04D1.2, C08F1.10, C47F8.1, W04A8.1, C15F1.8, T26A5.6, C53C11.1, F26F4.8, rpn-5,
C24H12.1, C33E10.1, unc-84, sgo-1, ces-1, gem-4, fkh-3, amx-1, Y46G5A.7, fbxb-10, Y95D11A.3, cdt-1, hmg-1.1, plag-15, Y106G6H.14, T24B8.4, epg-8, F58D2.3, jmjd-3.2, F21D9.11, gphr-2, Y47G6A.31
